# PMC4702030 F4

Organism: Homo sapiens
Source: Enrichr library PFOCR Pathways 2023
Set type: genes read from a pathway figure of a published paper
Resource: https://pfocr.wikipathways.org/

Genes (9):
ATM, CDKN2A, CHEK2, EP300, NF1, PTEN, RB1, TGFBR2, TP53

Study: PMC4702030
